Phenotype: Decreased marginal zone B cell proportion
Species: Homo sapiens
Database: Human Phenotype Ontology gene annotations
Description: A reduction in the normal proportion of marginal zone B cells (CD19+/CD27+/IgM+/IgD+) in circulation relative to the total number of B cells.
Identifier: HP:0030384
Parent terms: is a Abnormal marginal zone B cell proportion

Genes with this phenotype in their diseases (1):
- SOCS1 (suppressor of cytokine signaling 1): autoinflammatory syndrome with immunodeficiency (OMIM:619375, 7/10)
